Organism: Gallus gallus
Source: Gene Ontology annotations
Aspect: biological process
Evidence codes: IEA electronic annotation

Genes annotated directly (1):
- EARS2 (glutamyl-tRNA synthetase 2, mitochondrial): involved in, IEA

Further genes annotated to more specific terms (6):
- A0A8V1AAU9
- LOC101750690 (tryptophan--tRNA ligase, mitochondrial-like)
- YARS2 (tyrosyl-tRNA synthetase 2)
- DARS2 (aspartyl-tRNA synthetase 2, mitochondrial)
- SARS2 (seryl-tRNA synthetase 2, mitochondrial)
- AARS2 (alanyl-tRNA synthetase 2, mitochondrial)

GO term: tRNA aminoacylation for mitochondrial protein translation
The synthesis of aminoacyl tRNA by the formation of an ester bond between the 3'-hydroxyl group of the most 3' adenosine of the tRNA, to be used in ribosome-mediated polypeptide synthesis in a mitochondrion.
Identifier: GO:0070127
Parent terms: is a mitochondrial RNA metabolic process; is a tRNA aminoacylation for protein translation; part of mitochondrial translation
Child terms with annotated genes: mitochondrial alanyl-tRNA aminoacylation (1); mitochondrial asparaginyl-tRNA aminoacylation (1); mitochondrial glycyl-tRNA aminoacylation (1); mitochondrial seryl-tRNA aminoacylation (1); mitochondrial tryptophanyl-tRNA aminoacylation (1); mitochondrial tyrosyl-tRNA aminoacylation (1)
